Organism: Homo sapiens
Source: Gene Ontology annotations
Aspect: biological process
Evidence codes: IBA biological aspect of ancestor; IDA direct assay; IEA electronic annotation; ISS sequence or structural similarity

Genes annotated directly (6):
- CPT1A: involved in, IDA PMID:11350182; IBA; IEA
- CPT1B: involved in, ISS; IBA; IEA
- CPT1C: involved in, IBA
- CPT2: involved in, IDA PMID:20538056
- CROT: involved in, ISS; IEA
- POR (cytochrome p450 oxidoreductase): involved in, IEA

Shown not to apply (1):
- CPT1C : involved in, ISS

Further genes annotated to more specific terms (8):
ACADL, ACADM, ALDH9A1, BBOX1, CRAT, SHMT1, SLC25A45, TMLHE

GO term: carnitine metabolic process
The chemical reactions and pathways involving carnitine (hydroxy-trimethyl aminobutyric acid), a compound that participates in the transfer of acyl groups across the inner mitochondrial membrane.
Identifier: GO:0009437
Synonyms: carnitine metabolism; vitamin Bt metabolic process; vitamin Bt metabolism
Parent terms: is a amino-acid betaine metabolic process
Child terms with annotated genes: carnitine metabolic process, CoA-linked (3); carnitine catabolic process (1); carnitine biosynthetic process (6)
